Organism: Homo sapiens
Source: Harmonizome dataset GO Biological Process Annotations 2015
Set type: biological process

Genes (153):
MAP2K6 PRLR PTK6 FLT3 ERBB4 CAMKK2 MERTK PTK2B STAT5A LCK JAK1 DYRK1B PTK7 FGFR3 JAK3 IFNL4 YES1 BMX FLT4 MELK IL15 TEK PKDCC SCYL1 FGFR1
FLT1 MST1R EIF2AK2 NTRK2 PRKCD TEC EPHA7 MAP3K11 BLK KDR DSTYK MAP2K3 LTK PRAG1 EPHB3 TNK2 IL12RB1 EPHB4 MUSK MAPK3 ABL1 FGR ABI1 STK16 ROS1
RIPK2 EGF NEK1 PDGFRA AXL LEP ERBB2 IL12RB2 LIF CLK1 WEE1 MET ABL2 DYRK1A FRK DDR2 DDR1 EFEMP1 SHC1 PDGFRB TIE1 TTN BAZ1B RET TPST1
CLK4 HCK ZAP70 FGFR2 INSRR ALK SYK TESK1 TYRO3 IGF1R FES GHR INSR F2R MAP2K4 RYK IL21 EPHA2 SRMS CSK EPHA8 EPHA1 DYRK2 JAK2 OSM
MAP2K5 STYK1 EPHB1 EPHB2 ROR2 EPHA3 TXK LMTK1 ROR1 EPHA4 MAP3K21 PDGFB SRC TRIM27 MAP2K7 CEP43 PXN TNK1 DYRK3 MAP2K1 PEAK1 CLK3 RELN MAP3K9 NPTN
EPHA6 KIT PTK2 MAP2K2 NTRK1 MATK BTK ITK EPHA10 EPHA5 TTK ABI3 PTPN6 WEE2 NTRK3 ABI2 TESK2 FGFR4 BCR CLK2 FER TPST2 TYK2 EGFR LYN
DYRK4 FYN CSF1R

Gene set: peptidyl-tyrosine modification
The modification of peptidyl-tyrosine. (Gene Ontology, GO_0018212)
Link: http://amigo.geneontology.org/amigo/term/GO:0018212
